Organism: Homo sapiens
Source: Harmonizome dataset GO Biological Process Annotations
Set type: biological process
Association: gene-biological process associations from curated gene annotations
Measurement: association by literature curation

Genes (10):
PLGRKT HPN SERPINE2 SERPINE1 CLEC3B CPB2 F12 SERPINF2 THBS1 MELTF

Set: regulation of plasminogen activation
Any process that modulates the rate, frequency or extent of plasminogen activation. Plasminogen activation is the process in which plasminogen is processed to plasmin. (Gene Ontology, GO_0010755)
Link: http://amigo.geneontology.org/amigo/term/GO:0010755
